aromatic amino acid transmembrane transporter activity
Rattus norvegicus, Gene Ontology annotations

Enables the transfer of aromatic amino acids from one side of a membrane to the other. Aromatic amino acids have an aromatic ring.

Identifier: GO:0015173
Parent terms: is a carboxylic acid transmembrane transporter activity
Child terms with annotated genes: L-histidine transmembrane transporter activity (5); L-tyrosine transmembrane transporter activity (1); L-phenylalanine transmembrane transporter activity (2); L-tryptophan transmembrane transporter activity (3)
Aspect: molecular function
Evidence codes: IDA direct assay; IEA electronic annotation; ISO sequence orthology

Genes annotated directly (4):
- Slc16a10 (solute carrier family 16 member 10): enables, IDA PMID:11278508; IEA; ISO
- Slc6a14 (solute carrier family 6 member 14): enables, ISO
- Slc7a5 (solute carrier family 7 member 5): enables, IEA; ISO
- Slc3a2 (solute carrier family 3 member 2): enables, ISO

Further genes annotated to more specific terms (7):
Slc15a4, Slc43a2, Slc7a1, Slc36a4, Slc38a3, Slc66a1, Slc38a5
